Organism: Homo sapiens
Source: NetPath, ConsensusPathDB

Genes (173):
KLF10, PRKAR2A, ANAPC7, NFYC, RBX1, ATF3, MAP3K7, CUL1, PXN, TGFB2, CAV1, OLIG1, CDC23, FOS, SPARC, SMAD3, STAMBPL1, MAPK8, SKI, EIF3I, SDC2, NUP214, AP2B1, UBE2I, FNTA,
PPP1R15A, PML, TGFBR2, CDC16, TRIM33, VPS39, FOXO3, ANAPC5, PIK3R2, FOXO1, RHOA, MAPK1, COPS5, PARD6A, NFYA, WWTR1, EP300, CDK2, DYNLRB2, HNF4A, DCP1A, CDKN1A, SMAD4, TGFBR1, MAP4K1,
NCOA1, HOXA9, STK11, PTK2, ANAPC4, SAMD3, ATF2, FOXH1, SMURF1, E2F4, CTNNB1, UBE2D3, EWSR1, NFYB, TP73, TP53, SNX2, CREBBP, CTCF, ZFYVE9, EID2, XPO4, JUND, FZR1, AKT1,
SMAD6, PRKAR1B, SMAD7, SIK1, SOX9, MAPK3, CCNE1, SMURF2, CDK4, FOSB, JUN, NME1, UBE2D1, PIK3CA, RBL1, PIK3R1, SNW1, SNX4, BRCA1, VDR, BCAR1, PDPK1, SNX6, STK11IP, GSK3B,
KAT2B, SUMO1, TGFBR3, TGIF1, CITED1, TGFB3, TAB1, BTRC, LEF1, CD44, SNX1, FKBP1A, CTNNA2, ARRB2, XPO1, PPM1A, KPNB1, DAB2, IRF2BP1, RUNX3, CDK6, MEF2C, DYNLRB1, ZFYVE16, ESR1,
CCNB2, PJA1, SKIL, TFDP1, MAPK14, CDC25A, MAP2K6, SP1, ETS1, STRAP, HGS, DAXX, HSPA8, TGFB1, ZEB2, ENG, RUNX2, ROCK1, CTNNA1, NUP153, TRAP1, PPP2R2A, RUNX1, RBL2, FOXO4,
PDK1, MYC, HDAC1, CCND1, ANAPC10, JUNB, CRK, ANAPC2, SPTBN1, SMAD2, ZEB1, SKP1, TFDP2, RB1, ANAPC1, CDC27, UBE2D2, E2F5, ING2, CDK1, SNIP1, AR, MAP2K3

Pathway: TGF_beta_Receptor
